Guide to Pharmacology Chemical Ligands of Receptors
Organism: Homo sapiens
Source: Harmonizome
Chemical ligand-receptor interactions curated by experts

## dextromethorphan
An organic heterotetracyclic compound that is morphinan substituted by a methoxy group at position 3 and a methyl group at position 7. It is used as an antitussive drug for suppressing cough. (Chemical Entities of Biological Interest Ontology, CHEBI_4470)
Genes: SIGMAR1

## phenoxybenzamine
Genes: ADRA2B

## compound 42 [PMID:22545772]
Genes: GPR119

## J18 (galanin analogue)
Genes: GALR1, GALR2, GALR3

## glucagon-(1-21)
Genes: GCGR

## reboxetine
Genes: SLC6A2

## 2-(3-bromophenyl)histamine
Genes: HRH1, HRH4

## nimesulide
Genes: PTGS1, PTGS2

## Gal-(K)4
Genes: GALR1, GALR2

## MEN 10376
Genes: TACR2

## pinacidil
Genes: KCNJ11, KCNJ8

## tafluprost acid
Genes: PTGFR

## L-759 633
Genes: CNR2

## chlordiazepoxide
A benzodiazepine that is 3H-1,4-benzodiazepine 4-oxide substituted by a chloro group at position 7, a phenyl group at position 5 and a methylamino group at position 2. (Chemical Entities of Biological Interest Ontology, CHEBI_3611)
Genes: TRHR

## JNJ 10397049
Genes: HCRTR1, HCRTR2

## MRS1067
Genes: ADORA3

## azithromycin
A macrolide antibiotic useful for the treatment of bacterial infections. (Chemical Entities of Biological Interest Ontology, CHEBI_2955)
Genes: MLNR

## BIM 23030
Genes: SSTR2, SSTR3, SSTR5

## azelastine
A phthalazine compound having an oxo substituent at the 1-position, a 1-methylazepan-4-yl group at the 2-position and a 4-chlorobenzyl substituent at the 4-position. (Chemical Entities of Biological Interest Ontology, CHEBI_2950)
Genes: HRH1

## S26284
Genes: MTNR1A, MTNR1B

## mitoxantrone
A hydroxyanthraquinone that has formula C22H28N4O6. (Chemical Entities of Biological Interest Ontology, CHEBI_50729)
Genes: TOP2A

## ethinyl estradiol
Genes: ESR1, ESR2

## maraviroc
Genes: CCR5

## hydroxyzine
A N-alkylpiperazine that is piperzine in which the nitrogens atoms are substituted by 2-(2-hydroxyethoxy)ethyl and (4-chlorophenyl)(phenyl)methyl groups respectively. (Chemical Entities of Biological Interest Ontology, CHEBI_5818)
Genes: HRH1

## terfenadine
Genes: HRH1, KCNH1, KCNH2

## heme
A heme is any tetrapyrrolic chelate of iron. (Chemical Entities of Biological Interest Ontology, CHEBI_30413)
Genes: NR1D1, NR1D2

## tapentadol
Genes: OPRM1, SLC6A2

## org 12962
Genes: HTR2A, HTR2B, HTR2C

## 6-fluoro-noradrenaline
Genes: ADRA1D

## bestatin
A peptide that has formula C16H24N2O4. (Chemical Entities of Biological Interest Ontology, CHEBI_3070)
Genes: LTA4H

